Regulator (lncRNA or gene): LINC00488 (long independently transcribed non-coding RNA 488)
Species: Homo sapiens
Database: LncTarD

Positively regulated targets (1):
- TLN1 (talin 1): Hepatocellular carcinoma, ceRNA(miR-330-5p), cell proliferation(+);angiogenesis(+);apoptosis process(-); PMID 31005556
